ZNF778 (zinc finger protein 778)
Homo sapiens, ChEA3 tissue library, pancreas

Content: genes co-expressed with the factor in samples of this tissue

Co-expressed genes (300):
ZNF570, PHLPP2, BRAP, XPO4, HAPSTR1, SNIP1, BLTP3B, AP4E1, FBXO30, ZNF451, ZNF639, ZNF555, RAB21, WDR20, ATP6V0A2, FAM169A, RAB39A, SDE2, TMPPE, DYRK1A, GPATCH2L, ARHGEF12, BIRC6, ZNF407, ZNF329,
CYB5D1, BRAF, RBSN, ZNF35, ZNF81, ZMYM6, FRS2, ZFAND4, RGPD6, SAMD8, PTBP2, USP45, OTUD3, FAM171B, UBR3, DGKE, EAF1, MSANTD4, KLHL15, ZNF264, EXOC8, CEP97, DOP1A, APC, ZBED6,
AKAP6, ECPAS, ZNF776, USP34, MCPH1, STXBP5L, RPP14, SLC25A44, SCN8A, ZKSCAN2, SBNO1, MCM9, MED13, PRR14L, EML5, ZYG11B, MAP3K2, RANBP2, ZC3H12C, LATS1, ZNF23, SENP5, ZSCAN29, RAB11FIP2, ZBTB10,
ZNF483, CSNK1G1, EVI5, DDX6, ULK4, RAB30, SAR1B, MIER3, RC3H1, RNF150, NXPE3, ZNF510, GPR75, SELENOI, ZNF134, KLHL11, NOCT, R3HCC1L, TMEM170B, MTPAP, ZNF136, PCM1, BAG5, SETX, DENND4A,
ZNF140, GRIK2, DSCAM, SENP6, ARHGAP5, KICS2, DNAL1, ZBTB24, PRKCE, TRIM33, ZFP3, ATMIN, PDE4D, PCDH17, MIGA1, HIPK3, PPP2R1B, PIK3C3, EPC1, FAM135B, XRN1, ZNF460, NDUFS1, LIN54, ZC3H14,
UBE3A, CAPN7, EYA3, SLC25A51, ICA1L, DCAF16, ELF2, RGPD8, FNIP1, TRPM7, LRRC8B, FAM13C, SMU1, CIPC, NIM1K, ZDBF2, PEG3, CCDC62, VPS13C, WDFY3, ZNF655, SOCS4, RICTOR, THAP5, TULP4,
KCTD18, ZZZ3, SPAST, PDZD8, VCPIP1, ZNF624, YTHDC2, FAM135A, GDAP2, KAT7, CDS2, EOGT, HERC1, STXBP5, MYO5A, ZNF304, CPEB4, LIN7C, RP1-131F15.2, GIGYF2, CEP85L, NEK4, LONRF2, ZBTB21, NAA30,
TBC1D30, CPEB3, BCLAF1, PRXL2C, DDHD2, MID2, ZSCAN25, HLF, RBM26, KCND3, ZNF551, SFMBT1, RALGAPA1, PPP6R3, ZNF644, RGS22, SLC35F4, USP38, LCORL, SS18, SECISBP2L, LANCL2, ZNF700, LARP1B, MEGF11,
CCDC149, SSX2IP, RLF, RP11-113D6.10, KATNAL1, ZRANB1, NUP210L, CCNT1, TTBK2, POLK, GPRASP3, USP16, SCAF8, ZNF543, MAPK8, FHIP2A, CYLD, ZNF641, AVL9, TRAPPC10, LRRC37B, PLCD4, SLC10A5, TAOK1, LNPEP,
KCNK10, ZFP28, THUMPD3, ZNF529, TTC21B, UGGT2, PTK2, PER2, ZNF439, METTL6, TUBGCP5, MAP3K4, MTMR3, RAB33B, NCR3LG1, ZFR, ANGEL2, TMEM178B, EML6, SLC7A14, DMXL1, TLK2, ZNF507, SNX13, GTF3C4,
FBXO36, ZFP30, KSR2, UNC79, MAP3K15, FBXO42, KCNAB1, TRPM6, GRM8, NHLRC2, SRRD, USP24, ZNF25, SMCR8, PALS2, ZNF175, WAPL, METTL16, ASH1L, WDR47, SMAD4, RMP64, ZNG1F, HAUS3, MAGI2,
USP47, AP1G1, CLASP2, TTC13, ZNF484, OTUD7B, PAFAH1B1, ZNF418, HBS1L, RLIM, FAM167A, IBTK, PARGP1, ZDHHC21, ZNF100, RANBP6, FAM204A, PPP4R4, ENPP1, HELZ, SEC22C, TMEM132D, USP37, RNF169, USP15
